Organism: Canis lupus familiaris
Source: Gene Ontology annotations
Aspect: biological process
Evidence codes: IEA electronic annotation

Genes annotated directly (2):
- ALPL (alkaline phosphatase, biomineralization associated): involved in, IEA
- KYNU (kynureninase): involved in, IEA

GO term: response to vitamin B6
Any process that results in a change in state or activity of a cell or an organism (in terms of movement, secretion, enzyme production, gene expression, etc.) as a result of a vitamin B6 stimulus. Vitamin B6 encompasses pyridoxal, pyridoxamine and pyridoxine and the active form, pyridoxal phosphate.
Identifier: GO:0034516
Parent terms: is a response to vitamin; is a response to nitrogen compound; is a response to oxygen-containing compound
